spleen hypoplasia
Mus musculus, Mouse Genome Informatics, Mammalian Phenotype annotations of single-gene genotypes

decrease in the number of normal cells in normal arrangement in the spleen, typically resulting in decreased size

Identifier: MP:0000694
Synonyms: decreased spleen cellularity; hypoplastic spleen; splenic hypoplasia
Parent terms: is a small spleen

Genes whose perturbation gives this phenotype (130):
- Abl1 (Abl proto-oncogene 1, non-receptor tyrosine kinase): Abl1<m1>/Abl1<m1> PMID:2065353
- Agtpbp1 (ATP/GTP binding protein 1): Agtpbp1<atms>/Agtpbp1<atms> PMID:12787314
- Ahr (aryl-hydrocarbon receptor): Ahr<tm1Gonz>/Ahr<tm1Gonz> PMID:7732381
- Akap13 (A kinase anchor protein 13): Akap13<tm1Segj>/Akap13<+> PMID:19211510
- Amer1 (APC membrane recruitment 1): Amer1<tm1.2Nbar>/Y PMID:21571217
- Ap1b1 (adaptor protein complex AP-1, beta 1 subunit): Ap1b1<b2b1660Clo>/Ap1b1<b2b1660Clo>
- Arhgap1 (Rho GTPase activating protein 1): Arhgap1<tm1Yizh>/Arhgap1<tm1Yizh> PMID:16157885; Arhgap1<tm1Yizh>/Arhgap1<tm1Yizh> PMID:17227869
- Arid5b (AT-rich interaction domain 5B): Arid5b<tm1Pjh>/Arid5b<tm1Pjh> PMID:11483573
- Asb1 (ankyrin repeat and SOCS box-containing 1): Asb1<tm1Wehi>/Asb1<tm1Wehi> PMID:11509662
- b2b2025Clo: b2b2025Clo/b2b2025Clo
- b2b2059Clo: b2b2059Clo/b2b2059Clo
- b2b2140Clo: b2b2140Clo/b2b2140Clo
- b2b227Clo: b2b227Clo/b2b227Clo
- b2b2736Clo: b2b2736Clo/b2b2736Clo
- Bach2 (BTB and CNC homology, basic leucine zipper transcription factor 2): Bach2<tm1Igar>/Bach2<tm1Igar> PMID:15152264
- Bag3 (BCL2-associated athanogene 3): Bag3<tm1.1Jhl>/Bag3<tm1.1Jhl> PMID:18840758
- Bag4 (BCL2-associated athanogene 4): Bag4<tm1Yeh>/Bag4<tm1Yeh> PMID:12748303
- Bcl6 (B cell leukemia/lymphoma 6): Bcl6<tm1Sdt>/Bcl6<tm1Sdt> PMID:17526724
- Blnk (B cell linker): Blnk<tm1Kplm>/Blnk<tm1Kplm> PMID:16585562
- Brca2 (breast cancer 2, early onset): Brca2<tm1Kamc>/Brca2<tm1Kamc> PMID:16859999
- Btk (Bruton agammaglobulinemia tyrosine kinase): Btk<xid>/Btk<xid> PMID:805203; Btk<xid>/Y PMID:805203
- Cacybp (calcyclin binding protein): Cacybp<GT(OST39970)Lex>/Cacybp<GT(OST39970)Lex> PMID:16413921
- Ccdc39 (coiled-coil domain containing 39): Ccdc39<b2b2025.1Clo>/Ccdc39<b2b2025.1Clo>
- Cd3g (CD3 antigen, gamma polypeptide): Cd3g<tm1.1Cage>/Cd3g<tm1.1Cage> PMID:19801521
- Cdk6 (cyclin dependent kinase 6): Cdk6<tm1Bbd>/Cdk6<tm1Bbd> PMID:15315761
- Cdkn1b (cyclin dependent kinase inhibitor 1B): Cdkn1b<tm1Mlf>/Cdkn1b<tm1Mlf> PMID:16537495
- Cep290 (centrosomal protein 290): Cep290<b2b1454Clo>/Cep290<b2b1454Clo>; Cep290<b2b1752Clo>/Cep290<b2b1752Clo>
- Cfc1 (cryptic, EGF-CFC family member 1): Cfc1<tm1Cbm>/Cfc1<tm1Cbm> PMID:10574770; Cfc1<b2b2736.1Clo>/Cfc1<b2b2736.1Clo>
- Chtop (chromatin target of PRMT1): Chtop<tm1a(EUCOMM)Wtsi>/Chtop<tm1a(EUCOMM)Wtsi>
- Ciroz (ciliated left-right organizer protein containing ZP-N domains): Ciroz<b2b1167Clo>/Ciroz<b2b1167Clo>
- Col10a1 (collagen, type X, alpha 1): Col10a1<tm1Bhr>/Col10a1<tm1Bhr> PMID:10811836
- Cys1 (cystin 1): Cys1<cpk>/Cys1<cpk> PMID:8800407
- Daw1 (dynein assembly factor with WDR repeat domains 1): Daw1<b2b1116Clo>/Daw1<b2b1116Clo>
- Dclre1c (DNA cross-link repair 1C): Dclre1c<tm1Jsek>/Dclre1c<tm1Jsek> PMID:19349461; Dclre1c<tm1Fwa>/Dclre1c<tm1Fwa> PMID:19349461
- Dcun1d1 (defective in cullin neddylation 1 domain containing 1): Dcun1d1<Gt(RRR261)Byg>/Dcun1d1<Gt(RRR261)Byg> PMID:21247897
- Dnah11 (dynein, axonemal, heavy chain 11): Dnah11<b2b1727Clo>/Dnah11<b2b1727Clo>; Dnah11<b2b1775Clo>/Dnah11<b2b1775Clo>
- Dnai1 (dynein axonemal intermediate chain 1): Dnai1<b2b1526Clo>/Dnai1<b2b1526Clo>
- Dnajc11 (DnaJ heat shock protein family (Hsp40) member C11): Dnajc11<spc>/Dnajc11<spc> PMID:25111180
- Dock2 (dedicator of cyto-kinesis 2): Dock2<tm1Tsas>/Dock2<tm1Tsas> PMID:11518968
- Elavl1 (ELAV like RNA binding protein 1): Elavl1<tm1.1Thla>/Elavl1<+> PMID:19884656
- Ercc1 (excision repair cross-complementing rodent repair deficiency, complementation group 1): Ercc1<tm1Jhjh>/Ercc1<tm1Jhjh> PMID:15280420
- Esr2 (estrogen receptor 2 (beta)): Esr2<tm1Unc>/Esr2<tm1Unc> PMID:11380688
- Ewsr1 (Ewing sarcoma breakpoint region 1): Ewsr1<tm1Sblee>/Ewsr1<tm1Sblee> PMID:17415412
- Fgf23 (fibroblast growth factor 23): Fgf23<tm1Tyam>/Fgf23<tm1Tyam> PMID:14966565
- Fgf7 (fibroblast growth factor 7): Fgf7<tm1Efu>/Fgf7<tm1Efu> PMID:16304055
- Fig4 (FIG4 phosphoinositide 5-phosphatase): Fig4<plt1>/Fig4<plt1> PMID:17572665
- Flt3l (FMS-like tyrosine kinase 3 ligand): Flt3l<tm1Imx>/Flt3l<tm1Imx> PMID:10828034
- Foxn1 (forkhead box N1): Foxn1<nu-str>/Foxn1<nu-str>
- Fubp1 (far upstream element (FUSE) binding protein 1): Fubp1<tm1.1Dlev>/Fubp1<tm1.1Dlev> PMID:26774856
- Gimap5 (GTPase, IMAP family member 5): Gimap5<tm1Wlr>/Gimap5<tm1Wlr> PMID:18796632
- Gon4l (gon-4 like): Gon4l<justy>/Gon4l<justy> PMID:20530203
- Hax1 (HCLS1 associated X-1): Hax1<tm1.1Gach>/Hax1<tm1.1Gach> PMID:20865787
- Hoxa9 (homeobox A9): Hoxa9<tm1Mrc>/Hoxa9<tm1Mrc> PMID:17761289
- Hoxb4 (homeobox B4): Hoxb4<tm1.1Karl>/Hoxb4<tm1.1Karl> PMID:14962901
- Ifngr1 (interferon gamma receptor 1): Ifngr1<tm1Agt>/Ifngr1<tm1Agt> PMID:18552211
- Igf2bp1 (insulin-like growth factor 2 mRNA binding protein 1): Igf2bp1<Gt(OST33739)Lex>/Igf2bp1<Gt(OST33739)Lex> PMID:15121863
- Igh (immunoglobulin heavy chain complex): Igh<tm1.1Hmj>/Igh<tm1.1Hmj> PMID:17082616; Igh<tm3Hws>/Igh<tm3Hws> PMID:19050258
- Igh-J (immunoglobulin heavy chain, joining region): Igh-J<tm2(3H9-VDJ*)Mwg>/Igh-J<+> PMID:19017966
- Igkc (immunoglobulin kappa constant): Igkc<tm1Cgn>/Igkc<tm1Cgn> PMID:8458339
- Igll1 (immunoglobulin lambda-like polypeptide 1): Igll1<tm1Cgn>/Igll1<tm1Cgn> PMID:1591779
- Il2rg (interleukin 2 receptor, gamma chain): Il2rg<tm1Cgn>/Il2rg<tm1Cgn> PMID:7831294; Il2rg<tm1Cgn>/Y PMID:7831294; Il2rg<tm1Wjl>/Y PMID:7697543
- Il31ra (interleukin 31 receptor A): Il31ra<tm1Ngh>/Il31ra<tm1Ngh> PMID:17379091
- Il7 (interleukin 7): Il7<tm1Dnax>/Il7<tm1Dnax> PMID:7699333; Il7<tm1Hms>/Il7<tm1Hms> PMID:9486111; Il7<hlb368>/Il7<hlb368> PMID:17179092; 1 more
- Il7r (interleukin 7 receptor): Il7r<tm1Imx>/Il7r<tm1Imx> PMID:7964471; Il7r<tm1Iku>/Il7r<tm1Iku> PMID:8692964
- Ing5 (inhibitor of growth family, member 5): Ing5<tm1.1Avo>/Ing5<tm1.1Avo> PMID:37275850
- Invs (inversin): Invs<inv>/Invs<inv> PMID:9664638
- Jak3 (Janus kinase 3): Jak3<tm1Ljb>/Jak3<tm1Ljb> PMID:7481767; Jak3<tm1Tks>/Jak3<tm1Tks> PMID:8777722
- Jarid2 (jumonji and AT-rich interaction domain containing 2): Jarid2<jumonji>/Jarid2<jumonji> PMID:9376320
- Kat6a (K(lysine) acetyltransferase 6A): Kat6a<tm1.1Glac>/Kat6a<tm1.1Glac> PMID:19264921
- Kit (Kit proto-oncogene receptor tyrosine kinase): Kit<tm3.1Bsm>/Kit<tm3.1Bsm> PMID:19100679
- Klhl6 (kelch-like 6): Klhl6<tm1Sato>/Klhl6<tm1Sato> PMID:16166635
- Klrk1 (killer cell lectin-like receptor subfamily K, member 1): Klrk1<tm1.1Bpol>/Klrk1<tm1.1Bpol> PMID:19631564
- Kmt2e (lysine (K)-specific methyltransferase 2E): Kmt2e<tm1.1Hjf>/Kmt2e<+> PMID:18952892; Kmt2e<tm1.1Hjf>/Kmt2e<tm1.1Hjf> PMID:18952892
- Lbr (lamin B receptor): Lbr<lym3>/Lbr<lym3> PMID:22105998
- Lyn (Lyn proto-oncogene, Src family tyrosine kinase): Lyn<mld4>/Lyn<mld4> PMID:19201855; Lyn<tm1Ard>/Lyn<tm1Ard> PMID:19201855
- Mdm2 (MDM2 proto-oncogene): Mdm2<tm1Bay>/Mdm2<tm1Mep> PMID:12509446
- Megf8 (multiple EGF-like-domains 8): Megf8<b2b1702.2Clo>/Megf8<b2b1702.2Clo>; b2b1702Clo/b2b1702Clo
- Mirc33: Mirc33<tm1.1Cwh>/Mirc33<tm1.1Cwh> PMID:22772450
- Msi2 (musashi RNA-binding protein 2): Msi2<Gt(E035H03)Wrst>/Msi2<Gt(E035H03)Wrst> PMID:21613258
- Mybl1 (Myb proto-oncogene like 1): Mybl1<tm1Epr>/Mybl1<tm1Epr> PMID:11207276
- Myc (Myc proto-oncogene, bHLH transcription factor): Myc<tm1Atp>/Myc<+> PMID:11742404; Myc<tm1Atp>/Myc<tm2.1Atp> PMID:11742404
- Nedd9 (neural precursor cell expressed, developmentally down-regulated gene 9): Nedd9<tm1Miku>/Nedd9<tm1Miku> PMID:16148091
- Nfat5 (nuclear factor of activated T cells 5): Nfat5<tm1Snh>/Nfat5<+> PMID:15247420
- Nfkb2 (nuclear factor of kappa light polypeptide gene enhancer in B cells 2, p49/p100): Nfkb2<tm1Brv>/Nfkb2<tm1Brv> PMID:9314550
- Nhej1 (non-homologous end joining factor 1): Nhej1<tm1Fwa>/Nhej1<tm1Fwa> PMID:18775323
- Nkx2-5 (NK2 homeobox 5): Nkx2-5<tm2(cre)Rph>/Nkx2-5<tm4Rph> PMID:22560297; Nkx2-5<tm1Wehi>/Nkx2-5<+> PMID:22560297
- Nlk (nemo like kinase): Nlk<tm1Tbo>/Nlk<tm1Tbo> PMID:11745377
- Nodal (nodal growth differentiation factor): Nodal<tm1Hmd>/Nodal<tm1Hmd> PMID:12654299
- Odad2 (outer dynein arm docking complex subunit 2): Odad2<b2b227.1Clo>/Odad2<b2b227.1Clo>
- Odad3 (outer dynein arm docking complex subunit 3): Odad3<b2b1885Clo>/Odad3<b2b1885Clo>
- Pbx1 (pre B cell leukemia homeobox 1): Pbx1<em1Dunw>/Pbx1<em1Dunw> PMID:31625560
- Pclaf (PCNA clamp associated factor): Pclaf<tm1.1Lkd>/Pclaf<tm1.1Lkd> PMID:21844206
- Pdia6 (protein disulfide isomerase associated 6): Pdia6<em1Btlr>/Pdia6<m1Btlr> PMID:31985756
- Pfdn1 (prefoldin 1): Pfdn1<Gt(GTR1.3)1Rul>/Pfdn1<Gt(GTR1.3)1Rul> PMID:18566413
- Pik3ap1 (phosphoinositide-3-kinase adaptor protein 1): Pik3ap1<tm1Kuro>/Pik3ap1<tm1Kuro> PMID:11877477
- Pik3cd (phosphatidylinositol-4,5-bisphosphate 3-kinase catalytic subunit delta): Pik3cd<tm1.1Bvan>/Pik3cd<tm1.1Bvan> PMID:12130661
- Pikfyve (phosphoinositide kinase, FYVE type zinc finger containing): Pikfyve<Gt(AT0926)Wtsi>/Pikfyve<Gt(AT0926)Wtsi> PMID:23047693
- Pitx2 (paired-like homeodomain transcription factor 2): Pitx2<tm1Jfm>/Pitx2<tm1Jfm> PMID:10499585
- Pou2af1 (POU domain, class 2, associating factor 1): Pou2af1<tm1Pjln>/Pou2af1<tm1Pjln> PMID:8977324
- Ppp1r18 (protein phosphatase 1, regulatory subunit 18): Ppp1r18<em1Mgin>/Ppp1r18<em1Mgin> PMID:35766979; Ppp1r18<em3Mgin>/Ppp1r18<em3Mgin> PMID:35766979
- Prkdc (protein kinase, DNA activated, catalytic polypeptide): Prkdc<scid>/Prkdc<scid> PMID:15879151; Prkdc<scid>/Prkdc<scid> PMID:8806787; Prkdc<tm1Get>/Prkdc<tm1Get> PMID:9768755
- Psph (phosphoserine phosphatase): Psph<tm1a(EUCOMM)Hmgu>/Psph<tm1a(EUCOMM)Hmgu>
- Qsox1 (quiescin Q6 sulfhydryl oxidase 1): Qsox1<b2b2673Clo>/Qsox1<b2b2673Clo>
- Rabl3 (RAB, member RAS oncogene family-like 3): Rabl3<xm>/Rabl3<em1Btlr> PMID:32220963
- Rag1 (recombination activating 1): Rag1<tm1Mom>/Rag1<tm1Mom> PMID:1547488; Rag1<tm1Mom>/Rag1<tm1Mom> PMID:14557749
- Rag2 (recombination activating gene 2): Rag2<tm1Fwa>/Rag2<tm1Fwa> PMID:1547487
- Rassf2 (Ras association (RalGDS/AF-6) domain family member 2): Rassf2<tm1Dlim>/Rassf2<tm1Dlim> PMID:22227519
- Rassf5 (Ras association (RalGDS/AF-6) domain family member 5): Rassf5<tm1Kina>/Rassf5<tm1Kina> PMID:15361866
- Rhoh (ras homolog family member H): Rhoh<tm1Brak>/Rhoh<tm1Brak> PMID:17119112
- Rpgrip1l (Rpgrip1-like): Rpgrip1l<tm1a(EUCOMM)Wtsi>/Rpgrip1l<tm1a(EUCOMM)Wtsi>
- Rps27l (ribosomal protein S27-like): Rps27l<Gt(IST11658B7)Tigm>/Rps27l<Gt(IST11658B7)Tigm> PMID:25144937
- Rras2 (RAS oncogene related 2): Rras2<Gt(OST361011)Lex>/Rras2<Gt(OST361011)Lex> PMID:19561613; Rras2<Gt(OST361011)Lex>/Rras2<+> PMID:19561613
- Serpini2 (serine (or cysteine) peptidase inhibitor, clade I, member 2): Serpini2<pq>/Serpini2<pq> PMID:16184191
- Sgpl1 (sphingosine phosphate lyase 1): Sgpl1<Gt(OST58278)Lex>/Sgpl1<Gt(OST58278)Lex> PMID:19119317; Sgpl1<tm1.2Npa>/Sgpl1<tm1.2Npa> PMID:23544080
- Sinhcaf (SIN3-HDAC complex associated factor): Sinhcaf<tm1.2Hmd>/Sinhcaf<tm1.2Hmd> PMID:30070635
- Sirt6 (sirtuin 6): Sirt6<tm1Fwa>/Sirt6<tm1Fwa> PMID:16439206
- Slc25a46 (solute carrier family 25, member 46): Slc25a46<atc>/Slc25a46<atc> PMID:28376086
- Smad3 (SMAD family member 3): Smad3<tm1Cxd>/Smad3<tm1Cxd> PMID:10064594
- Sp4 (trans-acting transcription factor 4): Sp4<tm1Sus>/Sp4<tm1Sus> PMID:11532028
- Tbc1d32 (TBC1 domain family, member 32): Tbc1d32<b2b2284Clo>/Tbc1d32<b2b2284Clo>
- Tk1 (thymidine kinase 1): Tk1<tm1Vnd>/Tk1<tm1Vnd> PMID:12559842
- Tle4 (transducin-like enhancer of split 4): Tle4<tm1.2Dasw>/Tle4<tm1.2Dasw> PMID:25153823
- Tnfsf13b (tumor necrosis factor (ligand) superfamily, member 13b): Tnfsf13b<tm1Cleg>/Tnfsf13b<tm1Cleg> PMID:11520463
- Traf3 (TNF receptor-associated factor 3): Traf3<tm1Bal>/Traf3<tm1Bal> PMID:8934568
- Trat1 (T cell receptor associated transmembrane adaptor 1): Trat1<tm1Lsmn>/Trat1<tm1Lsmn> PMID:16612002
- Trp53 (transformation related protein 53): Trp53<tm1Ldo>/Trp53<+> PMID:11780111
- Xrcc5 (X-ray repair complementing 5): Xrcc5<tm1Nus>/Xrcc5<tm1Nus> PMID:9294146
- Xrcc6 (X-ray repair cross complementing 6): Xrcc6<tm1Gcl>/Xrcc6<tm1Gcl> PMID:9294146
- Zfpm1 (zinc finger protein, multitype 1): Zfpm1<tm1.1Geab>/Zfpm1<tm1.1Geab> PMID:19927129
- Zic3 (zinc finger protein of the cerebellum 3): Zic3<tm1Bca>/Zic3<tm1Bca> PMID:11959836; Zic3<tm1Bca>/Y PMID:11959836; Zic3<tm1Bca>/Zic3<+> PMID:11959836
